Organism: Homo sapiens
Source: Enrichr library Rummagene kinases
Set type: gene sets mined from supplementary tables of open-access papers
Resource: https://rummagene.com/

Genes (126):
BCOR, PPARGC1A, NKX2-5, MED19, SF3A1, MED17, YAF2, ASH2L, GTF3C5, SNRPA1, MED29, WWOX, MLLT3, WAPL, JAG1, PPP1R8, MED11, PRPF31, BCL6, SMARCC2, PDS5A, PAXIP1, MED27, EHMT2, MED16,
TBX5, NANOGP1, CDCA5, BAZ1B, PCGF1, IKZF5, SMARCD1, SIN3B, CCNC, MED15, NOTCH2, CDK19, MED12, PRKAB2, NANOGP8, VDR, RPS2, MED6, MED25, CHD4, SNRPB2, NACC1, HTT, MED14, SF3B6,
WDR5, NANOG, UBE2I, TOP1, MED9, CIC, RAD51D, HDAC1, RNF2, STAG2, MED23, PDS5B, ESR1, SMARCE1, RAD21, KMT2D, CTBP2, MED18, MED26, ERG, SMARCC1, SRF, SF3B1, TCERG1, GSK3B,
FBXW7, MED1, SF3B2, MCM2, RBBP4, THRA, NCOA6, CTBP1, RBPJ, DLL1, SNRPA, SMC1A, PHF5A, CDK8, SP1, IKZF4, PCGF3, KDM6A, MED30, SETD2, MED8, SF3A3, KDM2B, IKZF1, SIN3A,
RYBP, PUF60, MED7, RBM17, PBRM1, MED10, CRBN, SOX9, RWDD2B, SREBF1, CHD3, ARID2, MED28, DCX, NOTCH1, USP7, PHF6, SNRPD3, CDC5L, MED4, SF3A2, GLI3, SMC3, KDM5C, SSU72,
MED20

Set: PMC5485630-ijbsv13p0748s5.xls-Supplementary Table 5-3-Supplementary Table 5-3 Nodes In Cancer Related Protein Interaction Network Of PRKD3 PRKD3
Study: PMC5485630
